Compound: PD187447
Species: Homo sapiens
Database: Probes & Drugs

Targets (11):
- HDAC1 (histone deacetylase 1): cellular pActivity 7.52
- HDAC10 (histone deacetylase 10): cellular pActivity 7.52
- HDAC11 (histone deacetylase 11): cellular pActivity 7.52
- HDAC2 (histone deacetylase 2): cellular pActivity 7.52
- HDAC3 (histone deacetylase 3): cellular pActivity 7.52
- HDAC4 (histone deacetylase 4): cellular pActivity 7.52
- HDAC5 (histone deacetylase 5): cellular pActivity 7.52
- HDAC6 (histone deacetylase 6): cellular pActivity 7.52
- HDAC7 (histone deacetylase 7): cellular pActivity 7.52
- HDAC8 (histone deacetylase 8): cellular pActivity 7.52
- HDAC9 (histone deacetylase 9): cellular pActivity 7.52
